PuuR iModulon
Escherichia coli K-12 MG1655, iModulonDB, dataset precise815

Regulator: RpoS and ArcA and PuuR
Category: Nitrogen Metabolism
Overlap with the known regulon: precision 100%, recall 100%
Method: independent component analysis of an RNA expression compendium
Expression variance explained: 1.16%

Member genes:
- puuP (b1296): putrescine:H(+) symporter PuuP [Amino acid transport and metabolism]
- ymjE (b4742): protein YmjE
- puuA (b1297): glutamate-putrescine ligase [Amino acid transport and metabolism]
- puuD (b1298): gamma-glutamyl-gamma-aminobutyrate hydrolase [Function unknown]
- puuR (b1299): DNA-binding transcriptional repressor PuuR [Transcription]
- puuC (b1300): gamma-glutamyl-gamma-aminobutyraldehyde dehydrogenase [Energy production and conversion]
- puuB (b1301): gamma-glutamylputrescine oxidase [Amino acid transport and metabolism]
- puuE (b1302): 4-aminobutyrate aminotransferase PuuE [Amino acid transport and metabolism]
